Organism: Candida parapsilosis CDC317
Source: Gene Ontology annotations
Aspect: biological process
Evidence codes: IEA electronic annotation

Genes annotated directly (1):
- CPAR2_407450 (ubiquitin-specific protease): acts upstream of or within, IEA

GO term: protein K63-linked deubiquitination
A protein deubiquitination process in which a K63-linked ubiquitin chain, i.e. a polymer of ubiquitin formed by linkages between lysine residues at position 63 of the ubiquitin monomers, is removed from a protein.
Identifier: GO:0070536
Parent terms: is a protein deubiquitination
